GO term: meiotic cell cycle
Species: Candida parapsilosis CDC317
Database: Gene Ontology annotations
Description: Progression through the phases of the meiotic cell cycle, in which canonically a cell replicates to produce four offspring with half the chromosomal content of the progenitor cell via two nuclear divisions.
Identifier: GO:0051321
Parent terms: is a cell cycle; is a reproductive process; part of sexual reproduction
Child terms with annotated genes: sexual sporulation (16); meiotic cell cycle process (59)
Aspect: biological process
Evidence codes: IEA electronic annotation

Genes annotated directly (1):
- SPO22 (Spo22p): acts upstream of or within, IEA

Further genes annotated to more specific terms (59):
- BUB1 (protein kinase)
- CDC10 (septin)
- CDC28 (cyclin-dependent serine/threonine-protein kinase)
- CDC46 (MCM DNA helicase complex subunit)
- CDC47 (DNA replication licensing factor MCM7)
- CDC5 (polo kinase)
- CDC54 (MCM DNA helicase complex subunit)
- CLB2 (B-type cyclin)
- CMD1 (calmodulin)
- CPAR2_101090 (uncharacterized protein)
- CPAR2_102620 (uncharacterized protein)
- CPAR2_201100 (uncharacterized protein)
- CPAR2_201560 (SNAP receptor)
- CPAR2_202320 (centrin)
- CPAR2_204410 (uncharacterized protein)
- CPAR2_406290 (serine/threonine protein kinase)
- CPAR2_501200 (sorting nexin 1)
- DLH1 (recombinase)
- HRR25 (serine/threonine protein kinase)
- HSE1 (ESCRT-0 subunit protein)
- HTA2 (histone H2A)
- HYS2 (DNA-directed DNA polymerase delta subunit)
- IME2 (protein kinase)
- IPL1 (aurora kinase)
- MAD2 (spindle checkpoint protein)
- MCM2 (MCM DNA helicase complex subunit)
- MCM3 (MCM DNA helicase complex subunit)
- MCM6 (MCM DNA helicase complex subunit)
- MEC1 (protein kinase)
- MPH1 (3'-5' DNA helicase)
- MPS1 (serine/threonine/tyrosine protein kinase)
- MRE11 (MRX complex nuclease subunit)
- MSH3 (mismatch repair protein)
- NTC1
- NUF2 (kinetochore-associated Ndc80 complex subunit)
- PDS5 (Pds5p)
- PGA4 (1,3-beta-glucanosyltransferase)
- PHHB (4a-hydroxytetrahydrobiopterin dehydratase)
- POL2 (DNA polymerase epsilon catalytic subunit)
- PPH21 (phosphoprotein phosphatase 2A catalytic subunit)
- RAD1 (ssDNA endodeoxyribonuclease)
- RAD50 (MRX complex DNA-binding subunit)
- RAD51 (recombinase)
- RAD53 (serine/threonine/tyrosine protein kinase)
- RAD54 (DNA-dependent ATPase)
- RFA1 (replication factor A subunit protein)
- SEC14 (phosphatidylinositol/phosphatidylcholine transfer protein)
- SEC8 (exocyst subunit)
- SKP1 (SCF ubiquitin ligase subunit)
- SPO11 (Spo11p)
- SSO2 (syntaxin)
- TEL1 (DNA-binding protein kinase)
- TOP2 (DNA topoisomerase 2)
- TPD3 (protein phosphatase 2A structural subunit)
- TPS1 (alpha,alpha-trehalose-phosphate synthase (UDP-forming) TPS1)
- VPS17 (retromer subunit)
- VPS27 (ESCRT-0 subunit protein)
- VPS34 (phosphatidylinositol 3-kinase)
- YPT31 (Rab family GTPase)
